Organism: Rattus norvegicus
Source: Gene Ontology annotations
Aspect: biological process
Evidence codes: ISO sequence orthology

Genes annotated directly (1):
- Snai2 (snail family transcriptional repressor 2): involved in, ISO

GO term: desmosome disassembly
The controlled breakdown of a desmosome. A desmosome is a patch-like intercellular junction found in vertebrate tissues, consisting of parallel zones of two cell membranes, separated by an space of 25-35 nm, and having dense fibrillar plaques in the subjacent cytoplasm.
Identifier: GO:0035921
Synonyms: desmosome dissociation
Parent terms: is a desmosome organization; is a cell-cell junction disassembly
